Set: abnormal long term potentiation
Species: Mus musculus (genes given as human orthologs)
Database: Harmonizome dataset MPO Gene-Phenotype Associations
Description: alterations in a persistent robust synaptic response induced by synchronous stimulation of pre- and postsynaptic cells (Mammalian Phenotype Ontology, MP_0002207)
Link: http://www.informatics.jax.org/searches/Phat.cgi?id=MP:0002207
Set type: phenotype
Association: gene-phenotype associations from phenotyping studies of knockout mice
Measurement: association by various assays depending on phenotype

Genes (168):
DGKE, SYNGAP1, LAMA2, SLC6A2, CCR7, HDAC2, UBE3A, SERPINE2, PLAT, ADD2, AP3M2, SP4, APP, DLG3, CACNB3, RIMS1, TRIB2, GAL, ADCYAP1R1, B3GAT1, NBEA, STX1A, GNAI1, DPYSL4, SLC24A2,
PTPRD, VDAC1, MAPT, FMR1, NTRK2, SPRED1, LEPR, KCNAB1, ICAM5, RYR3, THY1, HTR2C, TNC, EPHA4, PRKCG, GABRA5, WWC1, CREB1, DOC2A, FZR1, NOS1, SRR, MBD1, AKAP5, SLC6A3,
CRMP1, USP14, TYROBP, ITM2B, CAMKK2, TRPC5, GABBR1, KIF17, ITPKA, OPRM1, ATRX, TSC2, SCT, CNR1, PINK1, TAMALIN, OPRL1, NCF1, AFF2, PRKACB, CAMK2A, NRGN, MMP9, EIF4EBP2, PSAP,
EIF2AK4, KCNH3, RGS14, BTBD9, CAMK2B, ST8SIA4, CTNND2, GRIN2B, STXBP5, ARC, DGKB, PTGER2, BDNF, CACNG8, GRIK1, PTN, ESR2, CNGA2, CTNNB1, PRKAR1B, CHRNA2, CYBB, DPP6, NRG1, FYN,
SNCA, P2RX4, CDK5R1, MAPK3, NETO1, EFNB3, GRIA1, GRIA3, EFNA3, PAK3, GRIN2A, GFAP, BAIAP2, DLG4, SLC17A7, SHANK3, GRIN1, TRPV1, KALRN, CALB2, NCAN, DISC1, MAS1, ARHGEF9, GRIK2,
RASGRF1, NRXN3, ATXN1, SLC8A2, GRN, VLDLR, CACNA1B, BCAN, ATAD1, ARHGEF6, CPEB1, GRIA2, CPLX2, GRM1, PPP1R1A, MAPK9, WASF1, MECP2, CHRD, NELL2, PTPRZ1, RIN1, SLC18A2, CD247, CHST10,
MAN2B1, GRM5, PRNP, NOVA2, KCNIP3, LRP8, LIMK1, RAVER1, DGCR8, GRIK3, TMOD2, RARB, KSR1, PPP1R9A, SHANK2, KCNN2, ASIC1, SYNPO
